diadenosine polyphosphate catabolic process
Homo sapiens, Gene Ontology annotations

The chemical reactions and pathways resulting in the breakdown of diadenosine polyphosphate, a derivative of the nucleoside adenosine with phosphate groups attached.

Identifier: GO:0015961
Synonyms: diadenosine polyphosphate breakdown; diadenosine polyphosphate catabolism; diadenosine polyphosphate degradation
Parent terms: is a nucleotide catabolic process; is a diadenosine polyphosphate metabolic process
Child terms with annotated genes: diadenosine triphosphate catabolic process (1); diadenosine hexaphosphate catabolic process (5)
Aspect: biological process
Evidence codes: TAS traceable author statement

Genes annotated directly (1):
- NUDT3 (nudix hydrolase 3): involved in, TAS PMID:10419486

Further genes annotated to more specific terms (5):
FHIT NUDT10 NUDT11 NUDT4 NUDT4B
